# Fatty acid biosynthesis

Organism: Rattus norvegicus
Source: miEAA, KEGG mature

microRNAs (2):
rno-miR-34a-5p, rno-miR-122-5p
